Disease: Skin/Hair/Eye Pigmentation, Variation In, 7
Species: Homo sapiens
Database: Rat Genome Database disease ontology annotations
Identifier: DOID:9007207
Synonyms: SHEP7; Skin-Hair-Eye Pigmentation 7, Blond-Brown Hair; Skin-Hair-Eye Pigmentation 7, Dark-Light Skin
Parent terms: is a pigmentation disease; is a Skin Abnormalities
Evidence codes: IAGP association of genotype and phenotype

Genes annotated directly (1):
- KITLG (KIT ligand): IAGP from ClinVar; IAGP from OMIM; IAGP from ClinVar PMID:24033266
